Organism: Homo sapiens
Source: DSigDB
Evidence: text mining of abstracts

Genes named with it (1):
- SLC6A3 (solute carrier family 6 member 3): PMID 23827319, 20061447, 22677470, 22208189, 21684321

Compound: Picrotoxinine
